negative regulation of transport
Mus musculus, miEAA, miRPathDB GO Biological process mature

microRNAs (11):
mmu-miR-151-3p mmu-miR-1936 mmu-miR-1905 mmu-miR-463-3p mmu-miR-501-5p mmu-miR-490-3p mmu-miR-1a-3p mmu-miR-378b mmu-miR-206-3p mmu-miR-34b-3p mmu-miR-484
